# octopamine metabolic process

Organism: Rattus norvegicus
Source: Gene Ontology annotations
Aspect: biological process
Evidence codes: IMP mutant phenotype

The chemical reactions and pathways involving octopamine, 1-(p-hydroxyphenyl)-2-aminoethanol. The D enantiomer is about one-tenth as active as norepinephrine and is found in the salivary glands of Octopus and Eledone species.

Genes annotated directly (1):
- Dbh (dopamine beta-hydroxylase): involved in, IMP PMID:11521740

Identifier: GO:0046333
Synonyms: octopamine metabolism
Parent terms: is a alcohol metabolic process; is a phenol-containing compound metabolic process
